Baeolophus inornatus: curated Gene Ontology annotations
Source: UniProt-GOA
Evidence codes: ISS sequence or structural similarity

mitochondrial inner membrane (cellular component, GO:0005743)
- MT-CYB (Cytochrome b): located in, ISS
